# R4_hyp

Organism: Caenorhabditis elegans
Source: WormBase anatomy annotations

Male sensory ray 4 hypodermal cell, fuses with other ray hypodermal cells to form the tail seam

Genes expressed here (4):
- dpy-11 (Thioredoxin-related transmembrane protein 1): WBPaper00005177
- eff-1 (Protein kinase domain-containing protein): WBPaper00005122
- mab-20 (Semaphorin-2A): WBPaper00003939
- plx-1 (Sema domain-containing protein): WBPaper00005257; WBPaper00013415

Further genes annotated to more specific terms (1):
- lin-29 (C2H2-type domain-containing protein;Zinc finger transcription factor lin-29)

Identifier: WBbt:0004794
Parent terms: is a set precursor
Child terms with annotated genes: R4L_hyp (1); R4R_hyp (1)
